Organism: Homo sapiens
Source: Harmonizome dataset GEO Signatures of Differentially Expressed Genes for Diseases
Set type: disease perturbation
Association: gene-disease associations by differential expression of gene following disease perturbation
Measurement: gene expression by microarray

Increased expression (300):
MRPL4, HAUS8, TMED2, HMGN1, TIMM23, PRDX6, RAB7A, UNC50, RAB20, DMBT1, TUBB, C5orf15, ACP3, HSCB, EZH2, ACOT7, TMEM97, SDHD, ANXA5, PSME3IP1, ZNHIT1, TEX30, TSPAN9, MTIF2, POMP,
JAK3, RNF149, CHCHD3, ZNF207, CCDC12, PTPN2, TPI1, MRPL18, NXT1, SPTLC2, EDEM2, JAGN1, USP5, SGCB, ATF6B, FN1, COPS9, NRDC, CWC15, KRAS, ZFAND5, RPS24, UQCRC1, PSMA7, SLC25A39,
MRPS28, SMYD5, MTX2, SOD3, POLD2, IFITM3, PXK, NEK2, GARS1, MRPL35, SHISA5, HSPA9, PDGFRA, STK40, RFC2, RAB5IF, SLC66A3, STAT3, PLRG1, H19, MDP1, LAT, LGALS8, HGS, RPL3,
NFATC2IP, AKT1, OXCT1, ARL1, APBB1IP, PRDX4, OCIAD1, CD3D, AMMECR1L, PHB2, PPP6R3, SAMM50, TOMM40, WDR82, NPC2, SDCBP, DAPK2, EIF3A, DDB1, CAPN5, PSMD14, LLPH, CORO1C, ZNF746, ABCC1,
SNRNP40, FGF11, SF3B5, NFKBIZ, RRN3, FRYL, GTF3C3, PREPL, FOXD2, SNRNP25, ERCC4, DNAJC10, PEX11B, MRPL28, TRAPPC1, ZDHHC3, HTT, PIP4P2, ANKRD13A, ELP3, NDE1, DAGLB, SLC66A2, CIAO2A, ARMC10,
SERTAD1, CHEK1, ALLC, DRD3, OLA1, SYNGR2, EIF3C, PPP2R1A, ATP13A1, VPS26C, BPGM, SKIC8, DDX41, NDUFB8, PID1, CUL1, PRDX3, KLK8, NDUFS2, JCHAIN, FAU, SNAP47, SELENOF, ROMO1, CKS1B,
TFB2M, RAD52, GPC3, BBLN, CCNB2, TMEM179B, TSPAN12, E2F5, TAMM41, H1-0, DSC2, TXNDC5, CIP2A, TMX2, IMP3, RBM3, NDUFS1, RACK1, THOC3, KLHL9, PLK1, ASNS, ATP6V1H, FCF1, RPL13A,
NDUFA8, COL1A2, PPIA, SRP19, UBA2, CEACAM1, HNRNPR, POLR2L, G3BP2, MRPL30, CDC37, MRPL51, NDUFV1, SLC61A1, MTDH, ATP6AP2, NPM1, TSPO, BIRC5, NPDC1, DDX1, RAD23B, HNRNPA2B1, TAC1, HPF1,
CDCA8, PSMD6, ATP5F1A, ATP6V0C, PNO1, PRC1, POU2F3, GSPT1, CSTB, NDUFB7, TLR6, NDUFV3, PCSK7, MRPL48, TMEM45A, LY6G6D, CCNG1, SMAD4, ACOT9, XRN2, EDEM1, TIMM44, TNFRSF1B, CKS2, CUL2,
TRIM27, NUP50, CORO1B, TAB2, CDKN1A, PAFAH1B2, TLN1, PSMD12, TNF, NUDCD3, PPTC7, CLP1, GLOD4, CRYBB2, REXO2, IPO5, DUSP11, AMZ2, SULT1C3, KCNAB3, CHUK, MBTPS1, MTOR, PSMB4, WDR81,
TP53, GSTO1, OPHN1, PGAM1, FAM3D, SLC39A7, DHCR24, PRELID3B, TRABD, NUDT21, GUSB, GHRHR, MATK, MCRIP1, BCAP29, SKAP2, E2F3, GDAP2, CD27, EIF2B5, BCL10, SENP3, ASS1, CD53, PIGQ,
MRPS14, PLAUR, IMPDH2, CDCP1, KIF22, ANLN, GDF9, SSR1, CD14, ZFTRAF1, UBXN1, CTNND2, PSMD13, ZCCHC7, RNF44, KPNA2, COL5A2, PTCD2, PGP, SIX2, SLC71A1, MFAP5, DDX21, SSR2, POLRMT

Decreased expression (300):
TUBB2A ABCB9 TMEM169 COX7A1 COPA UGT2B10 FOSB LONP2 ACAA2 H2AZ2 C12orf57 GALT PGRMC2 CMC4 SSBP2 PRPF6 VPS4B ADAMDEC1 LTA4H LRBA SERBP1 SACM1L GTF2B LMBR1L KRT86
SIDT2 UBL3 SIRT3 WDTC1 HIVEP1 CCNG2 GIPC2 HPGD AIP ILKAP GUCA2B OGA AMFR TMEM229B IFI30 DUSP12 SFXN1 ST6GALNAC2 COX16 CAMK2N2 ACAD9 EI24 MARCHF6 OSBP STUB1
NDUFB11 SBF2 RAB18 DAP MCCC1 FRMD8 PCYT2 CAPRIN2 ZNF706 TSC22D1 HCFC1R1 GNAO1 AGAP3 SNX3 GOLPH3L WIPF1 ECH1 AGPAT3 RTN3 METTL26 IGBP1 TSPAN13 TNNI1 CFAP68 PJA1
ECI2 GDI1 RTN1 PUF60 DRAP1 KANK3 CRYL1 SPINT1 PRDX5 DUSP16 ERGIC2 SAR1B ETFB PRUNE1 COPB2 ZC3H11A KIAA1191 VPS52 NKIRAS1 VAPA IL10RB CIDEB STIM1 PAPSS1 USP9X
ATP6V0B AP1AR PEX14 AP3S1 ANGEL2 ATP5PB SVIL CTSH ABHD14A MARCHF5 UBXN6 RARS2 ETFA RUNDC3A CMBL OR6A2 CDC123 SPTSSA NNMT ATP5F1C AIFM1 HSD17B11 PTPN9 SEC11A PCBD1
PTPRF NAA38 TMEM160 ATG16L1 CD59 FCGBP APLN ABHD5 NAGLU SCOC TYSND1 H2BC10 GPX3 RNF5 ACADM STX5 CACHD1 LIPE IDH1 GGT5 COL15A1 PPA1 AHCY NAT2 FNTA
SLC22A1 UBE2D3 STX4 SLC23A2 SELENBP1 IRF2BP1 NXN NAPA ALPI COL7A1 FGFR2 ABCD3 ITM2B LTC4S SLC46A1 HSD17B2 ABLIM1 TRIM47 SLC52A2 PLEKHO1 TGDS ATP5PF SPRED2 OSMR VMP1
MTMR14 BMP1 SNX17 MCL1 PDK3 PTGS1 PATJ TM4SF5 TSKU UBTF SYT3 PLPBP EPHX2 HADH MFGE8 ADH5 ITPK1 HSPG2 MSL1 NUDT4 RAB8A IPO8 LATS2 CDHR5 SLC35H1
DAO SCG2 OTC WDR7 ZBTB45 BCL7C LSM14B HERC2 ENPEP DHRS4 SERINC3 AP2A2 PAK4 ALDH1A1 ABCA1 HS1BP3 UBL4A SUMO3 PLCD1 USE1 FAAH PTTG1IP PTPN6 CNOT4 LRP1
ID2 LMO1 SPARCL1 BTD RBM6 ST3GAL5 ANGPTL2 RBP2 GAS1 FEZ2 CPEB2 DOLPP1 PHYH SUMO1 KLC1 CD81 AP3S2 SLC16A8 PTPN21 HINT1 SCARB1 NR1H3 SPG21 SNX14 ACSF3
FAM3C SUSD6 SKI HNRNPH3 SCAF8 SCP2 THUMPD3 SLC7A7 MTSS2 HYCC2 SAMHD1 RXRB TM7SF3 ARHGDIA PPARA JTB BAAT PTPRE TMCO1 NDRG4 ELMOD3 SUCLA2 CAT RTL8B ECI1
CDK9 OSBPL11 SC5D ARHGAP45 RNPEPL1 AP3B1 HDAC5 CAPN1 POR TSC22D4 RESP18 SPOCK2 EXTL3 GSTZ1 DNM2 RNF167 ARL6IP5 SUDS3 RETSAT WDR13 RFNG FABP1 NFXL1 CUBN EIF4A2

Gene set: Cystic Fibrosis_Intestinal Epithelium_GSE765
Study: GSE765
Link: http://www.ncbi.nlm.nih.gov/geo/query/acc.cgi?acc=GSE765
